Relations of Homo sapiens LAMB3 in curated interaction databases, through Pathway Commons

LAMB3 interacts with ABCA2 (IntAct/BioGRID) [PMID 26496610]; ADAM30 (BioGRID) [PMID 33961781]; ATXN10 (IntAct/BioGRID) [PMID 26496610]; BAG2 (IntAct/BioGRID) [PMID 26496610]; BMP1 (HPRD) [PMID 10806203]; BTLA (BioGRID) [PMID 33961781]; BTNL2 (BioGRID) [PMID 33961781]; C1orf54 (BioGRID) [PMID 33961781]; CFC1 (BioGRID) [PMID 33961781]; CFTR (IntAct/BioGRID) [PMID 26618866, 31324722]; CKMT1A (IntAct/BioGRID) [PMID 26496610]; CKMT1B (IntAct/BioGRID) [PMID 26496610]; CLEC11A (BioGRID) [PMID 33961781]; CLEC2B (BioGRID) [PMID 33961781]; COL7A1 (BioGRID/HPRD) [PMID 9989793]; CRISP2 (BioGRID) [PMID 33961781]; CST11 (BioGRID) [PMID 33961781]; CUL3 (BioGRID) [PMID 35563538]; DEPTOR (BioGRID) [PMID 35216969]; DHH (BioGRID) [PMID 33961781]; DNAJB9 (BioGRID) [PMID 33961781]; EDN3 (BioGRID) [PMID 33961781]; EGFR (BioGRID) [PMID 25754235]; ELSPBP1 (BioGRID) [PMID 33961781]; ERP27 (BioGRID) [PMID 33961781].
LAMB3 interacts with ESR1 (IntAct/BioGRID) [PMID 34591612]; EXTL3 (BioGRID) [PMID 33961781]; FBXO2 (BioGRID) [PMID 33961781]; FBXO6 (BioGRID) [PMID 32409323, 33961781]; FBXW7 (BioGRID) [PMID 33658012]; GGH (BioGRID) [PMID 33961781]; GPC1 (BioGRID) [PMID 27576135]; GXYLT1 (BioGRID) [PMID 33961781]; HLA-G (BioGRID) [PMID 33961781]; HRAS (IntAct) [PMID 34591642]; HSPD1 (IntAct/BioGRID) [PMID 26496610]; HULC (BioGRID) [PMID 32572027]; IKBIP (BioGRID) [PMID 33961781]; IL5RA (BioGRID) [PMID 33961781]; KIF14 (BioGRID) [PMID 31586073]; LAMA1 (IntAct/BioGRID) [PMID 26496610]; LAMA3 (HPRD) [PMID 7775432]; LAMC2 (HPRD) [PMID 10964684]; LGALS3BP (IntAct/BioGRID) [PMID 26496610]; LY86 (BioGRID) [PMID 33961781]; LYPD4 (BioGRID) [PMID 33961781]; LYZL1 (BioGRID) [PMID 33961781]; MDFI (BioGRID) [PMID 26871637]; MED14 (IntAct/BioGRID) [PMID 26496610]; MFAP4 (BioGRID) [PMID 33961781].
LAMB3 interacts with MKI67 (IntAct/BioGRID) [PMID 26949251]; MRPL58 (IntAct/BioGRID) [PMID 26496610]; MYEF2 (IntAct/BioGRID) [PMID 26496610]; NCEH1 (BioGRID) [PMID 33961781]; NCR3 (BioGRID) [PMID 33961781]; NTF3 (BioGRID) [PMID 33961781]; NXPH3 (BioGRID) [PMID 33961781]; PDGFRA (BioGRID) [PMID 33961781]; PDIA3 (IntAct/BioGRID) [PMID 17170699]; PI15 (BioGRID) [PMID 33961781]; PON2 (BioGRID) [PMID 33961781]; PRG2 (BioGRID) [PMID 33961781]; PRG3 (BioGRID) [PMID 33961781]; PSCA (BioGRID) [PMID 33961781]; PTCH1 (BioGRID) [PMID 33961781]; PTPRN (BioGRID) [PMID 33961781]; RIGI (BioGRID) [PMID 32513696]; RNF123 (BioGRID) [PMID 29676528]; RNF4 (BioGRID) [PMID 29180619]; SDF2L1 (BioGRID) [PMID 33961781]; SFXN3 (IntAct/BioGRID) [PMID 26496610]; SLC25A25 (IntAct/BioGRID) [PMID 26496610]; SLURP1 (BioGRID) [PMID 33961781]; SNAP29 (BioGRID) [PMID 33961781]; SNRNP27 (IntAct/BioGRID) [PMID 26496610].
LAMB3 interacts with STX3 (IntAct/BioGRID) [PMID 26496610]; TGOLN2 (BioGRID) [PMID 35696571]; THBS1 (BioGRID/HPRD) [PMID 9840442, 18254948]; TIMMDC1 (IntAct/BioGRID) [PMID 26496610]; TMCO3 (BioGRID) [PMID 33961781]; TMEM106A (BioGRID) [PMID 33961781]; TMEM87A (BioGRID) [PMID 33961781]; TMTC3 (IntAct/BioGRID) [PMID 26496610]; TOP1 (IntAct/BioGRID) [PMID 26496610]; TOP3B (BioGRID) [PMID 35748872]; TRIM67 (BioGRID) [PMID 36215168]; U2AF2 (IntAct/BioGRID) [PMID 26496610].
LAMB3 is in a complex with LAMA3 (IntAct) [PMID 14681455, 17453709]; LAMC2 (IntAct) [PMID 14681455, 17453709].